Organism: Homo sapiens
Source: Harmonizome dataset GeneSigDB Published Gene Signatures
Set type: PubMedID
Association: gene-PubMedID associations by PubMedID of publication reporting gene signature
Measurement: association by data aggregation

Genes (75):
NRP2, GLO1, GTF2H3, EIF5A, SLC25A5, EEF2, BAG2, TMBIM6, IFITM3, EPOR, SPIB, MGST1, TAP1, PYM1, PDGFRA, TWSG1, SYK, PBX1, CNN1, IGFBP3, NCOA1, WIF1, HLA-C, PLPP3, CCN2,
TCN2, SLC16A1, ELK3, GATAD1, SORL1, LAMA4, MTSS1, IL18, FEZ1, CTNNB1, FOSL2, A2M, BNIP2, ETS2, MTHFD1, TNFRSF11B, MAL, DAG1, FCMR, EIF2S1, PAIP2, MEGF6, DEK, RUNX2, EDN1,
NEAT1, THBS1, MTIF3, EIF5, CELF1, EIF1, ITGA7, BTG1, SLC25A4, HIPK2, GSPT1, CD55, PLXNB1, PRAME, EPS8, UTRN, ABCB7, TIMP2, DSTN, TAF1, NT5E, USP9X, MALAT1, TSC22D1, C1S

Set: 16533764-Table3
Study: PMID:16533764
Link: http://genesigdb.org/genesigdb/signaturedetail.jsp?signatureId=16533764-Table3
